Organism: Sus scrofa
Source: Gene Ontology annotations
Aspect: biological process
Evidence codes: IEA electronic annotation

Genes annotated directly (1):
- SRRD (SRR1 domain containing): involved in, IEA

Further genes annotated to more specific terms (2):
ABCB7, MIMS2

GO term: regulation of heme biosynthetic process
Any process that modulates the frequency, rate or extent of the chemical reactions and pathways resulting in the formation of heme.
Identifier: GO:0070453
Synonyms: regulation of haem biosynthesis; regulation of haem biosynthetic process; regulation of heme anabolism; regulation of heme biosynthesis; regulation of heme formation; regulation of heme synthesis
Parent terms: is a regulation of tetrapyrrole biosynthetic process
Regulates: regulates heme biosynthetic process
Child terms with annotated genes: positive regulation of heme biosynthetic process (2)
